Factor: STAT5A (signal transducer and activator of transcription 5A) (part 3 of 7)
Species: Homo sapiens
Database: GTRD 20.06
Method: at least one ChIP-seq meta-cluster of the factor in the promoter, -1000 to +100 bp from the transcription start site

Bound genes, continued:
ENSG00000228590 ENSG00000228624 ENSG00000228667 ENSG00000228681 ENSG00000228685 ENSG00000228702 ENSG00000228790 ENSG00000228801 ENSG00000228848 ENSG00000228903 ENSG00000228953 ENSG00000228956 ENSG00000229036 ENSG00000229037 ENSG00000229052 ENSG00000229068 ENSG00000229083 ENSG00000229093 ENSG00000229119 ENSG00000229162 ENSG00000229228 ENSG00000229291 ENSG00000229299 ENSG00000229325 ENSG00000229365
ENSG00000229388 ENSG00000229401 ENSG00000229431 ENSG00000229447 ENSG00000229530 ENSG00000229539 ENSG00000229559 ENSG00000229599 ENSG00000229647 ENSG00000229666 ENSG00000229715 ENSG00000229723 ENSG00000229754 ENSG00000229766 ENSG00000229786 ENSG00000229849 ENSG00000229862 ENSG00000229910 ENSG00000229922 ENSG00000229931 ENSG00000229932 ENSG00000229947 ENSG00000229961 ENSG00000229970 ENSG00000229989
ENSG00000229999 ENSG00000230021 ENSG00000230051 ENSG00000230084 ENSG00000230091 ENSG00000230104 ENSG00000230122 ENSG00000230124 ENSG00000230138 ENSG00000230140 ENSG00000230154 ENSG00000230155 ENSG00000230157 ENSG00000230182 ENSG00000230185 ENSG00000230258 ENSG00000230284 ENSG00000230290 ENSG00000230295 ENSG00000230310 ENSG00000230385 ENSG00000230400 ENSG00000230415 ENSG00000230438 ENSG00000230481
ENSG00000230515 ENSG00000230530 ENSG00000230555 ENSG00000230641 ENSG00000230658 ENSG00000230706 ENSG00000230710 ENSG00000230832 ENSG00000230833 ENSG00000230852 ENSG00000230866 ENSG00000230910 ENSG00000230918 ENSG00000230952 ENSG00000230955 ENSG00000230980 ENSG00000230982 ENSG00000230994 ENSG00000231005 ENSG00000231079 ENSG00000231103 ENSG00000231154 ENSG00000231160 ENSG00000231169 ENSG00000231170
ENSG00000231207 ENSG00000231265 ENSG00000231294 ENSG00000231300 ENSG00000231304 ENSG00000231328 ENSG00000231344 ENSG00000231362 ENSG00000231376 ENSG00000231378 ENSG00000231392 ENSG00000231424 ENSG00000231467 ENSG00000231471 ENSG00000231534 ENSG00000231550 ENSG00000231588 ENSG00000231707 ENSG00000231770 ENSG00000231856 ENSG00000231881 ENSG00000231923 ENSG00000232022 ENSG00000232046 ENSG00000232050
ENSG00000232065 ENSG00000232090 ENSG00000232098 ENSG00000232104 ENSG00000232118 ENSG00000232200 ENSG00000232249 ENSG00000232260 ENSG00000232298 ENSG00000232354 ENSG00000232412 ENSG00000232431 ENSG00000232465 ENSG00000232480 ENSG00000232486 ENSG00000232504 ENSG00000232508 ENSG00000232515 ENSG00000232525 ENSG00000232600 ENSG00000232605 ENSG00000232622 ENSG00000232713 ENSG00000232718 ENSG00000232739
ENSG00000232743 ENSG00000232768 ENSG00000232789 ENSG00000232794 ENSG00000232855 ENSG00000232857 ENSG00000232879 ENSG00000232912 ENSG00000232959 ENSG00000232983 ENSG00000233008 ENSG00000233038 ENSG00000233055 ENSG00000233058 ENSG00000233070 ENSG00000233098 ENSG00000233099 ENSG00000233117 ENSG00000233118 ENSG00000233183 ENSG00000233203 ENSG00000233236 ENSG00000233246 ENSG00000233263 ENSG00000233396
ENSG00000233402 ENSG00000233403 ENSG00000233454 ENSG00000233456 ENSG00000233483 ENSG00000233509 ENSG00000233528 ENSG00000233529 ENSG00000233547 ENSG00000233583 ENSG00000233613 ENSG00000233643 ENSG00000233695 ENSG00000233720 ENSG00000233797 ENSG00000233806 ENSG00000233825 ENSG00000233850 ENSG00000233871 ENSG00000233902 ENSG00000233929 ENSG00000233937 ENSG00000233962 ENSG00000233975 ENSG00000234004
ENSG00000234008 ENSG00000234076 ENSG00000234085 ENSG00000234119 ENSG00000234122 ENSG00000234142 ENSG00000234169 ENSG00000234174 ENSG00000234193 ENSG00000234259 ENSG00000234261 ENSG00000234262 ENSG00000234282 ENSG00000234315 ENSG00000234350 ENSG00000234352 ENSG00000234494 ENSG00000234500 ENSG00000234509 ENSG00000234521 ENSG00000234535 ENSG00000234548 ENSG00000234568 ENSG00000234663 ENSG00000234678
ENSG00000234680 ENSG00000234699 ENSG00000234721 ENSG00000234761 ENSG00000234775 ENSG00000234782 ENSG00000234816 ENSG00000234863 ENSG00000234937 ENSG00000234961 ENSG00000235009 ENSG00000235020 ENSG00000235021 ENSG00000235035 ENSG00000235042 ENSG00000235058 ENSG00000235084 ENSG00000235088 ENSG00000235115 ENSG00000235128 ENSG00000235141 ENSG00000235151 ENSG00000235159 ENSG00000235189 ENSG00000235267
ENSG00000235280 ENSG00000235297 ENSG00000235319 ENSG00000235354 ENSG00000235361 ENSG00000235366 ENSG00000235369 ENSG00000235386 ENSG00000235408 ENSG00000235493 ENSG00000235494 ENSG00000235497 ENSG00000235513 ENSG00000235571 ENSG00000235695 ENSG00000235734 ENSG00000235763 ENSG00000235782 ENSG00000235790 ENSG00000235797 ENSG00000235848 ENSG00000235888 ENSG00000235910 ENSG00000235911 ENSG00000235944
ENSG00000235945 ENSG00000235967 ENSG00000235988 ENSG00000236008 ENSG00000236017 ENSG00000236018 ENSG00000236021 ENSG00000236035 ENSG00000236085 ENSG00000236090 ENSG00000236118 ENSG00000236136 ENSG00000236146 ENSG00000236153 ENSG00000236172 ENSG00000236200 ENSG00000236255 ENSG00000236269 ENSG00000236318 ENSG00000236323 ENSG00000236349 ENSG00000236352 ENSG00000236409 ENSG00000236411 ENSG00000236437
ENSG00000236445 ENSG00000236456 ENSG00000236473 ENSG00000236514 ENSG00000236519 ENSG00000236539 ENSG00000236550 ENSG00000236591 ENSG00000236617 ENSG00000236677 ENSG00000236686 ENSG00000236714 ENSG00000236731 ENSG00000236751 ENSG00000236773 ENSG00000236792 ENSG00000236796 ENSG00000236814 ENSG00000236827 ENSG00000236869 ENSG00000236877 ENSG00000236888 ENSG00000236890 ENSG00000236957 ENSG00000237000
ENSG00000237021 ENSG00000237074 ENSG00000237118 ENSG00000237126 ENSG00000237127 ENSG00000237138 ENSG00000237139 ENSG00000237170 ENSG00000237259 ENSG00000237276 ENSG00000237279 ENSG00000237298 ENSG00000237301 ENSG00000237317 ENSG00000237349 ENSG00000237352 ENSG00000237415 ENSG00000237436 ENSG00000237499 ENSG00000237522 ENSG00000237525 ENSG00000237539 ENSG00000237643 ENSG00000237645 ENSG00000237704
ENSG00000237728 ENSG00000237746 ENSG00000237747 ENSG00000237753 ENSG00000237775 ENSG00000237784 ENSG00000237831 ENSG00000237842 ENSG00000237849 ENSG00000237854 ENSG00000237879 ENSG00000237936 ENSG00000237939 ENSG00000237945 ENSG00000237947 ENSG00000237980 ENSG00000238018 ENSG00000238045 ENSG00000238094 ENSG00000238108 ENSG00000238110 ENSG00000238123 ENSG00000238132 ENSG00000238139 ENSG00000238141
ENSG00000238150 ENSG00000238168 ENSG00000238279 ENSG00000238287 ENSG00000238290 ENSG00000239263 ENSG00000239280 ENSG00000239281 ENSG00000239332 ENSG00000239395 ENSG00000239486 ENSG00000239523 ENSG00000239559 ENSG00000239569 ENSG00000239783 ENSG00000239809 ENSG00000239881 ENSG00000239911 ENSG00000239944 ENSG00000239969 ENSG00000239995 ENSG00000240002 ENSG00000240050 ENSG00000240063 ENSG00000240156
ENSG00000240180 ENSG00000240298 ENSG00000240520 ENSG00000240535 ENSG00000240667 ENSG00000240673 ENSG00000240790 ENSG00000240804 ENSG00000240875 ENSG00000240974 ENSG00000241026 ENSG00000241146 ENSG00000241257 ENSG00000241416 ENSG00000241526 ENSG00000241690 ENSG00000241990 ENSG00000242073 ENSG00000242136 ENSG00000242162 ENSG00000242195 ENSG00000242244 ENSG00000242272 ENSG00000242326 ENSG00000242337
ENSG00000242444 ENSG00000242488 ENSG00000242507 ENSG00000242640 ENSG00000242727 ENSG00000242771 ENSG00000242797 ENSG00000242948 ENSG00000243024 ENSG00000243044 ENSG00000243058 ENSG00000243085 ENSG00000243193 ENSG00000243256 ENSG00000243280 ENSG00000243440 ENSG00000243479 ENSG00000243491 ENSG00000243494 ENSG00000243495 ENSG00000243501 ENSG00000243514 ENSG00000243584 ENSG00000243680 ENSG00000243730
ENSG00000243744 ENSG00000243766 ENSG00000243802 ENSG00000243995 ENSG00000244036 ENSG00000244065 ENSG00000244076 ENSG00000244239 ENSG00000244265 ENSG00000244283 ENSG00000244300 ENSG00000244301 ENSG00000244479 ENSG00000244480 ENSG00000244513 ENSG00000244541 ENSG00000244556 ENSG00000244627 ENSG00000244649 ENSG00000244879 ENSG00000245059 ENSG00000245112 ENSG00000245156 ENSG00000245261 ENSG00000245322
ENSG00000245330 ENSG00000245552 ENSG00000245662 ENSG00000245694 ENSG00000245750 ENSG00000245768 ENSG00000245904 ENSG00000245910 ENSG00000245958 ENSG00000246095 ENSG00000246100 ENSG00000246115 ENSG00000246250 ENSG00000246263 ENSG00000246323 ENSG00000246334 ENSG00000246560 ENSG00000246877 ENSG00000246889 ENSG00000246982 ENSG00000247134 ENSG00000247199 ENSG00000247317 ENSG00000247324 ENSG00000247844
ENSG00000248092 ENSG00000248101 ENSG00000248128 ENSG00000248161 ENSG00000248180 ENSG00000248235 ENSG00000248245 ENSG00000248275 ENSG00000248283 ENSG00000248408 ENSG00000248457 ENSG00000248493 ENSG00000248510 ENSG00000248517 ENSG00000248537 ENSG00000248538 ENSG00000248640 ENSG00000248652 ENSG00000248668 ENSG00000248705 ENSG00000248708 ENSG00000248727 ENSG00000248751 ENSG00000248764 ENSG00000248772
ENSG00000248785 ENSG00000248884 ENSG00000248903 ENSG00000248916 ENSG00000248925 ENSG00000248949 ENSG00000248993 ENSG00000248996 ENSG00000249019 ENSG00000249031 ENSG00000249050 ENSG00000249065 ENSG00000249069 ENSG00000249085 ENSG00000249098 ENSG00000249157 ENSG00000249189 ENSG00000249219 ENSG00000249249 ENSG00000249264 ENSG00000249283 ENSG00000249290 ENSG00000249301 ENSG00000249302 ENSG00000249316
ENSG00000249330 ENSG00000249332 ENSG00000249333 ENSG00000249353 ENSG00000249368 ENSG00000249372 ENSG00000249406 ENSG00000249412 ENSG00000249433 ENSG00000249494 ENSG00000249551 ENSG00000249572 ENSG00000249577 ENSG00000249650 ENSG00000249669 ENSG00000249673 ENSG00000249721 ENSG00000249738 ENSG00000249740 ENSG00000249747 ENSG00000249755 ENSG00000249776 ENSG00000249786 ENSG00000249881 ENSG00000249898
ENSG00000249960 ENSG00000250025 ENSG00000250048 ENSG00000250061 ENSG00000250068 ENSG00000250074 ENSG00000250091 ENSG00000250159 ENSG00000250202 ENSG00000250222 ENSG00000250244 ENSG00000250249 ENSG00000250264 ENSG00000250299 ENSG00000250300 ENSG00000250330 ENSG00000250341 ENSG00000250346 ENSG00000250362 ENSG00000250398 ENSG00000250407 ENSG00000250422 ENSG00000250455 ENSG00000250472 ENSG00000250496
ENSG00000250500 ENSG00000250508 ENSG00000250517 ENSG00000250562 ENSG00000250563 ENSG00000250568 ENSG00000250573 ENSG00000250600 ENSG00000250620 ENSG00000250634 ENSG00000250644 ENSG00000250645 ENSG00000250666 ENSG00000250692 ENSG00000250711 ENSG00000250715 ENSG00000250816 ENSG00000250853 ENSG00000250906 ENSG00000250910 ENSG00000250923 ENSG00000250938 ENSG00000250940 ENSG00000250962 ENSG00000250966
ENSG00000250968 ENSG00000251015 ENSG00000251061 ENSG00000251099 ENSG00000251131 ENSG00000251151 ENSG00000251159 ENSG00000251187 ENSG00000251203 ENSG00000251209 ENSG00000251273 ENSG00000251279 ENSG00000251298 ENSG00000251301 ENSG00000251317 ENSG00000251322 ENSG00000251373 ENSG00000251391 ENSG00000251396 ENSG00000251411 ENSG00000251435 ENSG00000251445 ENSG00000251447 ENSG00000251450 ENSG00000251452
ENSG00000251489 ENSG00000251508 ENSG00000251513 ENSG00000251518 ENSG00000251535 ENSG00000251537 ENSG00000251552 ENSG00000251569 ENSG00000251571 ENSG00000251587 ENSG00000251730 ENSG00000252139 ENSG00000252211 ENSG00000252337 ENSG00000252569 ENSG00000252852 ENSG00000253049 ENSG00000253067 ENSG00000253086 ENSG00000253124 ENSG00000253133 ENSG00000253135 ENSG00000253182 ENSG00000253186 ENSG00000253213
ENSG00000253227 ENSG00000253234 ENSG00000253261 ENSG00000253262 ENSG00000253266 ENSG00000253320 ENSG00000253341 ENSG00000253355 ENSG00000253374 ENSG00000253377 ENSG00000253384 ENSG00000253394 ENSG00000253395 ENSG00000253410 ENSG00000253422 ENSG00000253454 ENSG00000253477 ENSG00000253493 ENSG00000253528 ENSG00000253535 ENSG00000253543 ENSG00000253552 ENSG00000253553 ENSG00000253570 ENSG00000253582
ENSG00000253603 ENSG00000253606 ENSG00000253633 ENSG00000253650 ENSG00000253653 ENSG00000253666 ENSG00000253669 ENSG00000253695 ENSG00000253698 ENSG00000253702 ENSG00000253711 ENSG00000253720 ENSG00000253794 ENSG00000253799 ENSG00000253800 ENSG00000253840 ENSG00000253841 ENSG00000253852 ENSG00000253858 ENSG00000253869 ENSG00000253879 ENSG00000253897 ENSG00000253917 ENSG00000253921 ENSG00000253930
ENSG00000253963 ENSG00000253971 ENSG00000253975 ENSG00000253978 ENSG00000253981 ENSG00000254010 ENSG00000254014 ENSG00000254023 ENSG00000254027 ENSG00000254034 ENSG00000254054 ENSG00000254064 ENSG00000254067 ENSG00000254091 ENSG00000254105 ENSG00000254119 ENSG00000254124 ENSG00000254134 ENSG00000254150 ENSG00000254178 ENSG00000254199 ENSG00000254223 ENSG00000254240 ENSG00000254247 ENSG00000254265
ENSG00000254274 ENSG00000254275 ENSG00000254294 ENSG00000254333 ENSG00000254367 ENSG00000254376 ENSG00000254428 ENSG00000254449 ENSG00000254518 ENSG00000254522 ENSG00000254536 ENSG00000254554 ENSG00000254557 ENSG00000254584 ENSG00000254616 ENSG00000254621 ENSG00000254635 ENSG00000254638 ENSG00000254668 ENSG00000254678 ENSG00000254680 ENSG00000254687 ENSG00000254692 ENSG00000254699 ENSG00000254732
ENSG00000254762 ENSG00000254791 ENSG00000254824 ENSG00000254860 ENSG00000254887 ENSG00000254917 ENSG00000254929 ENSG00000254938 ENSG00000254966 ENSG00000254979 ENSG00000255054 ENSG00000255073 ENSG00000255088 ENSG00000255093 ENSG00000255104 ENSG00000255110 ENSG00000255111 ENSG00000255121 ENSG00000255136 ENSG00000255139 ENSG00000255144 ENSG00000255145 ENSG00000255166 ENSG00000255182 ENSG00000255198
ENSG00000255232 ENSG00000255234 ENSG00000255254 ENSG00000255270 ENSG00000255276 ENSG00000255292 ENSG00000255294 ENSG00000255296 ENSG00000255300 ENSG00000255313 ENSG00000255327 ENSG00000255329 ENSG00000255330 ENSG00000255339 ENSG00000255354 ENSG00000255370 ENSG00000255427 ENSG00000255432 ENSG00000255439 ENSG00000255441 ENSG00000255444 ENSG00000255507 ENSG00000255508 ENSG00000255513 ENSG00000255517
ENSG00000255518 ENSG00000255519 ENSG00000255530 ENSG00000255568 ENSG00000255581 ENSG00000255663 ENSG00000255666 ENSG00000255730 ENSG00000255790 ENSG00000255819 ENSG00000255835 ENSG00000255864 ENSG00000255899 ENSG00000255909 ENSG00000255921 ENSG00000255949 ENSG00000255958 ENSG00000255960 ENSG00000255965 ENSG00000255966 ENSG00000256028 ENSG00000256030 ENSG00000256073 ENSG00000256077 ENSG00000256100
ENSG00000256128 ENSG00000256171 ENSG00000256196 ENSG00000256206 ENSG00000256209 ENSG00000256237 ENSG00000256276 ENSG00000256282 ENSG00000256361 ENSG00000256377 ENSG00000256407 ENSG00000256450 ENSG00000256464 ENSG00000256500 ENSG00000256514 ENSG00000256566 ENSG00000256591 ENSG00000256594 ENSG00000256632 ENSG00000256637 ENSG00000256646 ENSG00000256667 ENSG00000256681 ENSG00000256769 ENSG00000256825
ENSG00000256861 ENSG00000256892 ENSG00000256925 ENSG00000256950 ENSG00000256966 ENSG00000256972 ENSG00000256987 ENSG00000257065 ENSG00000257135 ENSG00000257137 ENSG00000257155 ENSG00000257198 ENSG00000257221 ENSG00000257252 ENSG00000257275 ENSG00000257303 ENSG00000257327 ENSG00000257341 ENSG00000257345 ENSG00000257350 ENSG00000257379 ENSG00000257404 ENSG00000257411 ENSG00000257433 ENSG00000257444
ENSG00000257477 ENSG00000257488 ENSG00000257489 ENSG00000257512 ENSG00000257622 ENSG00000257624 ENSG00000257649 ENSG00000257681 ENSG00000257683 ENSG00000257718 ENSG00000257725 ENSG00000257730 ENSG00000257763 ENSG00000257767 ENSG00000257800 ENSG00000257808 ENSG00000257839 ENSG00000257875 ENSG00000257878 ENSG00000257921 ENSG00000257951 ENSG00000257953 ENSG00000258017 ENSG00000258048 ENSG00000258072
ENSG00000258077 ENSG00000258082 ENSG00000258101 ENSG00000258120 ENSG00000258128 ENSG00000258186 ENSG00000258197 ENSG00000258215 ENSG00000258230 ENSG00000258256 ENSG00000258278 ENSG00000258285 ENSG00000258290 ENSG00000258300 ENSG00000258311 ENSG00000258325 ENSG00000258376 ENSG00000258380 ENSG00000258404 ENSG00000258440 ENSG00000258445 ENSG00000258457 ENSG00000258462 ENSG00000258467 ENSG00000258476
ENSG00000258493 ENSG00000258503 ENSG00000258511 ENSG00000258529 ENSG00000258539 ENSG00000258568 ENSG00000258569 ENSG00000258620 ENSG00000258622 ENSG00000258623 ENSG00000258633 ENSG00000258653 ENSG00000258655 ENSG00000258658 ENSG00000258666 ENSG00000258674 ENSG00000258675 ENSG00000258677 ENSG00000258692 ENSG00000258704 ENSG00000258726 ENSG00000258728 ENSG00000258739 ENSG00000258746 ENSG00000258776
ENSG00000258777 ENSG00000258790 ENSG00000258826 ENSG00000258851 ENSG00000258881 ENSG00000258886 ENSG00000258887 ENSG00000258901 ENSG00000258924 ENSG00000258948 ENSG00000258957 ENSG00000258981 ENSG00000258982 ENSG00000259003 ENSG00000259019 ENSG00000259022 ENSG00000259053 ENSG00000259060 ENSG00000259080 ENSG00000259088 ENSG00000259115 ENSG00000259132 ENSG00000259157 ENSG00000259162 ENSG00000259164
ENSG00000259167 ENSG00000259171 ENSG00000259179 ENSG00000259195 ENSG00000259215 ENSG00000259235 ENSG00000259242 ENSG00000259251 ENSG00000259257 ENSG00000259280 ENSG00000259301 ENSG00000259316 ENSG00000259334 ENSG00000259347 ENSG00000259349 ENSG00000259354 ENSG00000259409 ENSG00000259413 ENSG00000259416 ENSG00000259425 ENSG00000259450 ENSG00000259461 ENSG00000259467 ENSG00000259475 ENSG00000259522
ENSG00000259544 ENSG00000259546 ENSG00000259564 ENSG00000259577 ENSG00000259580 ENSG00000259591 ENSG00000259595 ENSG00000259602 ENSG00000259642 ENSG00000259657 ENSG00000259665 ENSG00000259686 ENSG00000259687 ENSG00000259699 ENSG00000259700 ENSG00000259702 ENSG00000259709 ENSG00000259712 ENSG00000259747 ENSG00000259753 ENSG00000259755 ENSG00000259784 ENSG00000259786 ENSG00000259788 ENSG00000259826
ENSG00000259827 ENSG00000259843 ENSG00000259867 ENSG00000259929 ENSG00000259943 ENSG00000259953 ENSG00000259962 ENSG00000260007 ENSG00000260018 ENSG00000260031 ENSG00000260037 ENSG00000260057 ENSG00000260081 ENSG00000260093 ENSG00000260101 ENSG00000260148 ENSG00000260165 ENSG00000260170 ENSG00000260188 ENSG00000260209 ENSG00000260213 ENSG00000260219 ENSG00000260233 ENSG00000260240 ENSG00000260249
ENSG00000260274 ENSG00000260281 ENSG00000260285 ENSG00000260342 ENSG00000260350 ENSG00000260352 ENSG00000260371 ENSG00000260395 ENSG00000260404 ENSG00000260430 ENSG00000260441 ENSG00000260475 ENSG00000260479 ENSG00000260493 ENSG00000260498 ENSG00000260519 ENSG00000260521 ENSG00000260526 ENSG00000260545 ENSG00000260549 ENSG00000260571 ENSG00000260572 ENSG00000260584 ENSG00000260608 ENSG00000260641
ENSG00000260650 ENSG00000260657 ENSG00000260669 ENSG00000260680 ENSG00000260729 ENSG00000260735 ENSG00000260747 ENSG00000260797 ENSG00000260806 ENSG00000260818 ENSG00000260828 ENSG00000260860 ENSG00000260861 ENSG00000260874 ENSG00000260927 ENSG00000260943 ENSG00000260984 ENSG00000260990 ENSG00000260992 ENSG00000261002 ENSG00000261029 ENSG00000261067 ENSG00000261071 ENSG00000261092 ENSG00000261178
ENSG00000261202 ENSG00000261208 ENSG00000261220 ENSG00000261226 ENSG00000261234 ENSG00000261235 ENSG00000261242 ENSG00000261303 ENSG00000261319 ENSG00000261326 ENSG00000261332 ENSG00000261416 ENSG00000261420 ENSG00000261423 ENSG00000261431 ENSG00000261457 ENSG00000261459 ENSG00000261485 ENSG00000261553 ENSG00000261557 ENSG00000261575 ENSG00000261582 ENSG00000261595 ENSG00000261612 ENSG00000261717
ENSG00000261725 ENSG00000261761 ENSG00000261779 ENSG00000261821 ENSG00000261831 ENSG00000261832 ENSG00000261864 ENSG00000261882 ENSG00000261884 ENSG00000261886 ENSG00000262001 ENSG00000262099 ENSG00000262271 ENSG00000262294 ENSG00000262302 ENSG00000262304 ENSG00000262352 ENSG00000262481 ENSG00000262526 ENSG00000262560 ENSG00000262587 ENSG00000262633 ENSG00000262660 ENSG00000262703 ENSG00000262772
ENSG00000262810 ENSG00000262879 ENSG00000262903 ENSG00000263020 ENSG00000263063 ENSG00000263199 ENSG00000263212 ENSG00000263293 ENSG00000263307 ENSG00000263311 ENSG00000263435 ENSG00000263627 ENSG00000263682 ENSG00000263709 ENSG00000263798 ENSG00000263809 ENSG00000263873 ENSG00000263884 ENSG00000263917 ENSG00000263963 ENSG00000264031 ENSG00000264070 ENSG00000264341 ENSG00000264538 ENSG00000264545
ENSG00000264589 ENSG00000264663 ENSG00000264668 ENSG00000264772 ENSG00000264920 ENSG00000265008 ENSG00000265060 ENSG00000265126 ENSG00000265179 ENSG00000265257 ENSG00000265342 ENSG00000265356 ENSG00000265626 ENSG00000265818 ENSG00000265888 ENSG00000266003 ENSG00000266013 ENSG00000266086 ENSG00000266153 ENSG00000266312 ENSG00000266373 ENSG00000266448 ENSG00000266575 ENSG00000266728 ENSG00000266824
ENSG00000266899 ENSG00000266904 ENSG00000266905 ENSG00000266913 ENSG00000266929 ENSG00000266933 ENSG00000266943 ENSG00000266955 ENSG00000266959 ENSG00000266969 ENSG00000266973 ENSG00000266978 ENSG00000266984 ENSG00000266994 ENSG00000266995 ENSG00000266997 ENSG00000267001 ENSG00000267002 ENSG00000267022 ENSG00000267036 ENSG00000267059 ENSG00000267110 ENSG00000267120 ENSG00000267121 ENSG00000267129
ENSG00000267140 ENSG00000267144 ENSG00000267147 ENSG00000267148 ENSG00000267173 ENSG00000267174 ENSG00000267184 ENSG00000267191 ENSG00000267209 ENSG00000267239 ENSG00000267261 ENSG00000267265 ENSG00000267268 ENSG00000267278 ENSG00000267280 ENSG00000267282 ENSG00000267299 ENSG00000267312 ENSG00000267314 ENSG00000267319 ENSG00000267321 ENSG00000267322 ENSG00000267334 ENSG00000267340 ENSG00000267360
ENSG00000267383 ENSG00000267385 ENSG00000267395 ENSG00000267396 ENSG00000267408 ENSG00000267416 ENSG00000267422 ENSG00000267432 ENSG00000267433 ENSG00000267456 ENSG00000267475 ENSG00000267477 ENSG00000267484 ENSG00000267487 ENSG00000267519 ENSG00000267530 ENSG00000267532 ENSG00000267550 ENSG00000267559 ENSG00000267561 ENSG00000267581 ENSG00000267582 ENSG00000267598 ENSG00000267609 ENSG00000267629
ENSG00000267630 ENSG00000267652 ENSG00000267653 ENSG00000267662 ENSG00000267699 ENSG00000267736 ENSG00000267740 ENSG00000267750 ENSG00000267764 ENSG00000267779 ENSG00000267799 ENSG00000267827 ENSG00000267874 ENSG00000267938 ENSG00000267952 ENSG00000267986 ENSG00000268015 ENSG00000268061 ENSG00000268107 ENSG00000268133 ENSG00000268153 ENSG00000268163 ENSG00000268173 ENSG00000268186 ENSG00000268205
ENSG00000268222 ENSG00000268230 ENSG00000268266 ENSG00000268267 ENSG00000268279 ENSG00000268336 ENSG00000268407 ENSG00000268434 ENSG00000268465 ENSG00000268595 ENSG00000268643 ENSG00000268711 ENSG00000268723 ENSG00000268750 ENSG00000268784 ENSG00000268790 ENSG00000268804 ENSG00000268823 ENSG00000268849 ENSG00000268858 ENSG00000268869 ENSG00000268870 ENSG00000268879 ENSG00000268889 ENSG00000268983
ENSG00000268997 ENSG00000269012 ENSG00000269025 ENSG00000269035 ENSG00000269038 ENSG00000269054 ENSG00000269095 ENSG00000269107 ENSG00000269118 ENSG00000269130 ENSG00000269139 ENSG00000269148 ENSG00000269181 ENSG00000269188 ENSG00000269242 ENSG00000269243 ENSG00000269253 ENSG00000269303 ENSG00000269307 ENSG00000269352 ENSG00000269403 ENSG00000269473 ENSG00000269476 ENSG00000269514 ENSG00000269516
ENSG00000269565 ENSG00000269580 ENSG00000269584 ENSG00000269588 ENSG00000269590 ENSG00000269646 ENSG00000269680 ENSG00000269681 ENSG00000269711 ENSG00000269721 ENSG00000269737 ENSG00000269749 ENSG00000269787 ENSG00000269842 ENSG00000269896 ENSG00000269921 ENSG00000269961 ENSG00000269968 ENSG00000269998 ENSG00000270024 ENSG00000270149 ENSG00000270160 ENSG00000270177 ENSG00000270204 ENSG00000270255
ENSG00000270275 ENSG00000270281 ENSG00000270316 ENSG00000270344 ENSG00000270347 ENSG00000270385 ENSG00000270419 ENSG00000270435 ENSG00000270506 ENSG00000270513 ENSG00000270562 ENSG00000270587 ENSG00000270604 ENSG00000270607 ENSG00000270614 ENSG00000270664 ENSG00000270666 ENSG00000270672 ENSG00000270673 ENSG00000270688 ENSG00000270702 ENSG00000270729 ENSG00000270761 ENSG00000270775 ENSG00000270812
ENSG00000270837 ENSG00000270858 ENSG00000270889 ENSG00000270914 ENSG00000270919 ENSG00000270975 ENSG00000270976 ENSG00000270989 ENSG00000270997 ENSG00000271018 ENSG00000271022 ENSG00000271040 ENSG00000271063 ENSG00000271071 ENSG00000271075 ENSG00000271099 ENSG00000271119 ENSG00000271163 ENSG00000271173 ENSG00000271196 ENSG00000271220 ENSG00000271222 ENSG00000271269 ENSG00000271335 ENSG00000271361
ENSG00000271380 ENSG00000271397 ENSG00000271400 ENSG00000271418 ENSG00000271443 ENSG00000271538 ENSG00000271544 ENSG00000271559 ENSG00000271565 ENSG00000271598 ENSG00000271606 ENSG00000271612 ENSG00000271616 ENSG00000271621 ENSG00000271652 ENSG00000271654 ENSG00000271671 ENSG00000271680 ENSG00000271698 ENSG00000271727 ENSG00000271741 ENSG00000271849 ENSG00000271853 ENSG00000271855 ENSG00000271857
ENSG00000271888 ENSG00000271918 ENSG00000271919 ENSG00000271938 ENSG00000271949 ENSG00000271959 ENSG00000271980 ENSG00000271991 ENSG00000272053 ENSG00000272081 ENSG00000272086 ENSG00000272104 ENSG00000272139 ENSG00000272145 ENSG00000272146 ENSG00000272154 ENSG00000272162 ENSG00000272172 ENSG00000272192 ENSG00000272195 ENSG00000272205 ENSG00000272259 ENSG00000272269 ENSG00000272273 ENSG00000272277
ENSG00000272367 ENSG00000272384 ENSG00000272387 ENSG00000272410 ENSG00000272438 ENSG00000272446 ENSG00000272459 ENSG00000272476 ENSG00000272523 ENSG00000272524 ENSG00000272525 ENSG00000272562 ENSG00000272617 ENSG00000272639 ENSG00000272645 ENSG00000272647 ENSG00000272662 ENSG00000272663 ENSG00000272677 ENSG00000272679 ENSG00000272693 ENSG00000272721 ENSG00000272741 ENSG00000272752 ENSG00000272762
